Organism: Homo sapiens
Source: Enrichr library GO Biological Process 2026
Set type: genes annotated to a Gene Ontology biological process
Resource: http://www.geneontology.org/

Genes (20):
- USH1C (USH1 protein network component harmonin)
- SAMD11 (sterile alpha motif domain containing 11)
- RPGR (retinitis pigmentosa GTPase regulator)
- BBS4 (Bardet-Biedl syndrome 4)
- MYO7A (myosin VIIA)
- NRL (neural retina leucine zipper)
- CRB2 (crumbs cell polarity complex component 2)
- CEP290 (centrosomal protein 290)
- RDH13 (retinol dehydrogenase 13)
- VEGFA (vascular endothelial growth factor A)
- POC5 (POC5 centriolar protein)
- RORB (RAR related orphan receptor B)
- THY1 (Thy-1 cell surface antigen)
- RP1 (RP1 axonemal microtubule associated)
- TULP1 (TUB like protein 1)
- TH (tyrosine hydroxylase)
- DZANK1 (double zinc ribbon and ankyrin repeat domains 1)
- SAMD7 (sterile alpha motif domain containing 7)
- RPGRIP1L (RPGRIP1 like)
- RPGRIP1 (RPGR interacting protein 1)

Set: Eye Photoreceptor Cell Development (GO:0042462)
